Organism: Caenorhabditis elegans
Source: Alliance of Genome Resources disease annotations
Evidence codes: IEA electronic annotation

Associated genes (1):
- T18D3.9 (Mitochondrial inner membrane protein Mpv17): implicated via orthology, IEA based on MPV17 (Hsa), Mpv17 (Dme)

Disease: Charcot-Marie-Tooth disease type 2EE
A Charcot-Marie-Tooth disease type 2 characterized by slowly progressive axonal neuropathy primarily affecting the lower limbs with onset in the first or second decades of life that has material basis in homozygous or compound heterozygous mutation in the MPV17 gene on chromosome 2p23.3.
Identifier: DOID:0111559
Synonyms: Charcot-Marie-Tooth disease, axonal, type 2EE; Charcot-Marie-Tooth neuropathy, type 2EE; CMT2EE
Parent terms: is a Charcot-Marie-Tooth disease type 2; is a autosomal recessive disease
